Phenotype: abnormal endocrine pancreas physiology
Species: Rattus norvegicus
Database: Rat Genome Database, Mammalian Phenotype annotations
Description: any functional anomaly of the smaller portion of the pancreas that secretes a number of hormones into the blood stream that are produced by the cells in the islets of Langerhans
Identifier: MP:0010147
Parent terms: is a abnormal pancreas physiology; is a abnormal endocrine gland physiology
Child terms with annotated genes: abnormal pancreatic beta cell physiology (6)

Genes whose perturbation gives this phenotype (2):
- Tbc1d1 (TBC1 domain family member 1): PMID:28177704
- Pax6 (paired box 6): PMID:17178107

Further genes annotated to more specific terms (5):
Abcc8 Glp1r Lrrk2 Wfs1 Lepr
